GO term: angiotensin receptor binding
Species: Homo sapiens
Database: Gene Ontology annotations
Description: Binding to an angiotensin receptor.
Identifier: GO:0031701
Parent terms: is a G protein-coupled receptor binding
Child terms with annotated genes: type 1 angiotensin receptor binding (5); type 2 angiotensin receptor binding (2)
Aspect: molecular function
Evidence codes: IBA biological aspect of ancestor; IEA electronic annotation; IPI physical interaction

Genes annotated directly (2):
- ARRB2 (arrestin beta 2): enables, IPI with AGTR1 PMID:15611106; IBA; IEA
- ARRB1 (arrestin beta 1): enables, IPI with AGTR1 PMID:15611106; IEA

Further genes annotated to more specific terms (6):
AGT, ARAP1, BDKRB2, EDNRB, JAK2, ZBTB16
